# NAD+ kinase activity

Organism: Pseudomonas aeruginosa PAO1
Source: Gene Ontology annotations
Aspect: molecular function
Evidence codes: IBA biological aspect of ancestor; IEA electronic annotation

Catalysis of the reaction: ATP + NAD+ = ADP + H+ + NADP+.

Genes annotated directly (1):
- PA3088 (NAD kinase): enables, IEA; IBA

Identifier: GO:0003951
Synonyms: NAD kinase activity
Parent terms: is a kinase activity; is a phosphotransferase activity, alcohol group as acceptor
